Organism: Homo sapiens
Source: Harmonizome dataset GeneRIF Biological Term Annotations
Set type: biological term
Association: gene-biological term associations from literature-supported statements describing functions of genes
Measurement: association by literature curation

Genes (16):
- CDK1 (cyclin dependent kinase 1)
- ATM (ATM serine/threonine kinase)
- RECQL4 (RecQ like helicase 4)
- CHEK2 (checkpoint kinase 2)
- RAD51D (RAD51 paralog D)
- TP53 (tumor protein p53)
- BLM (BLM RecQ like helicase)
- MLH1 (mutL homolog 1)
- WRN (WRN RecQ like helicase)
- SUMO2 (small ubiquitin like modifier 2)
- PKM (pyruvate kinase M1/2)
- FANCD2 (FA complementation group D2)
- H2AX (H2A.X variant histone)
- SUMO3 (small ubiquitin like modifier 3)
- FANCM (FA complementation group M)
- FANCC (FA complementation group C)

Gene set: bloom
